Organism: Homo sapiens
Source: Harmonizome dataset HMDB Metabolites of Enzymes
Set type: metabolite
Association: protein-metabolite associations by manual literature curation
Measurement: association by literature curation

Genes (34):
APOA1, APOA4, APOA5, APOB, APOC3, APOE, CD36, CEL, CES1, CETP, CPT1A, CPT1B, CPT2, DGAT1, DGAT2, LIPA, LIPC, LIPE, LIPF, LIPG, LPL, MGLL, MOGAT1, MOGAT2, MOGAT3,
MTTP, P4HB, PLB1, PNLIP, PNLIPRP1, PNLIPRP2, PNPLA3, PNPLA4, SLC27A1

Gene list: TG(18:1(11Z)/20:2n6/20:4(5Z,8Z,11Z,14Z))
Link: http://www.hmdb.ca/metabolites/HMDB49439
